Starch and sucrose metabolism
Drosophila melanogaster, FlyEnrichr library KEGG 2019

Set type: genes taking part in a curated pathway

Genes (33):
- AGBE (1,4-Alpha-Glucan Branching Enzyme)
- Amy-d (Amylase distal)
- Amy-p (Amylase proximal)
- Amyrel (Amylase related)
- CG5171 (uncharacterized protein)
- CG5177 (uncharacterized protein)
- CG6262 (uncharacterized protein)
- CG7685 (uncharacterized protein)
- CG9485 (uncharacterized protein)
- G6P (Glucose-6-Phosphatase)
- Glycogenin
- Glyp (Glycogen phosphorylase)
- Glys (Glycogen synthase)
- Hex-A (Hexokinase A)
- Hex-C (Hexokinase C)
- Hex-t1 (Hexokinase testis 1)
- Hex-t2 (Hexokinase testis 2)
- Mal-A1 (Maltase A1)
- Mal-A2 (Maltase A2)
- Mal-A3 (Maltase A3)
- Mal-A4 (Maltase A4)
- Mal-A7 (Maltase A7)
- Mal-A8 (Maltase A8)
- Mal-B1 (Maltase B1)
- Mal-B2 (Maltase B2)
- Pgi (Phosphoglucose isomerase)
- Pgm1 (Phosphoglucose mutase 1)
- Pgm2a (Phosphoglucomutase 2a)
- Pgm2b (Phosphoglucomutase 2b)
- tobi (target of brain insulin)
- Tps1 (Trehalose-6-phosphate synthase 1)
- Treh (Trehalase)
- UGP (UDP-glucose pyrophosphorylase)
